Organism: Macaca mulatta
Source: Gene Ontology annotations
Aspect: biological process
Evidence codes: IEA electronic annotation

Genes annotated directly (2):
- HMOX1 (heme oxygenase 1): involved in, IEA
- TLR4 (toll like receptor 4): involved in, IEA

Further genes annotated to more specific terms (2):
- HIF1A (hypoxia inducible factor 1 subunit alpha)
- F2R (coagulation factor II thrombin receptor)

GO term: wound healing involved in inflammatory response
The series of events that restore integrity to damaged tissue that contribute to an inflammatory response.
Identifier: GO:0002246
Parent terms: is a wound healing; part of inflammatory response to wounding
Child terms with annotated genes: connective tissue replacement involved in inflammatory response wound healing (2)
